# selenocystathionine gamma-lyase activity

Organism: Mus musculus
Source: Gene Ontology annotations
Aspect: molecular function
Evidence codes: IDA direct assay; IEA electronic annotation

Catalysis of the reaction:L-selenocystathionine + H2O = L-selenocysteine + 2-oxobutanoate + NH4+.

Genes annotated directly (1):
- Cth (cystathionine gamma lyase): enables, IDA (part of selenium compound metabolic process; occurs in cytosol) PMID:16444005; IEA

Identifier: GO:0098606
Parent terms: is a carbon-sulfur lyase activity
